Gene group: Antisense RNAs
Species: Homo sapiens
Database: HGNC gene groups
Description: The HGNC defines antisense RNAs as long non-coding RNA genes that are on the opposite strand of the genomic span of a protein coding gene, including the intronic and UTR regions of the opposite protein coding gene. Please note this nomenclature is not intended to suggest that there is a shared function between the protein coding gene and antisense RNA. Antisense lncRNA genes are assigned the format [protein coding gene symbol]-AS + sequential number e.g. ABCA9-AS1 for 'ABCA9 antisense RNA 1'.
Identifier: HGNC group 1987
Parent terms: subgroup of Long non-coding RNAs

Members (2698):
A1BG-AS1, A2M-AS1, A2ML1-AS1, A2ML1-AS2, AADACL2-AS1, AASDHPPT-AS1, ABCA9-AS1, ABCC5-AS1, ABHD15-AS1, ABHD16A-AS1, ABHD16B-AS1, ABR-AS1, AC002480.2, AC010275.1, ACBD3-AS1, ACER3-AS1, ACOXL-AS1, ACSL3-AS1, ACSL6-AS1, ACSL6-AS2, ACSS3-AS1, ACTA2-AS1, ACTL6A-AS1, ACTN3-AS1, ACTN4-AS1,
ACTR3-AS1, ACVR2B-AS1, ADAD1-AS1, ADAD2-AS1, ADAM7-AS1, ADAM7-AS2, ADAMTS10-AS1, ADAMTS16-AS1, ADAMTS17-AS1, ADAMTS19-AS1, ADAMTS3-AS1, ADAMTS3-AS2, ADAMTS3-AS3, ADAMTS9-AS1, ADAMTS9-AS2, ADAMTSL4-AS1, ADAMTSL4-AS2, ADARB2-AS1, ADCY2-AS1, ADCY2-AS2, ADD2-AS1, ADD3-AS1, ADGRA1-AS1, ADGRD1-AS1, ADGRD1-AS2,
ADGRF5-AS1, ADGRL1-AS1, ADGRL3-AS1, ADGRL3-AS2, ADGRL3-AS3, ADGRV1-AS1, ADIPOQ-AS1, ADIRF-AS1, ADK-AS1, ADNP-AS1, ADORA1-AS1, ADORA1-AS2, ADORA2A-AS1, ADPGK-AS1, ADPRH-AS1, AFAP1-AS1, AFAP1-AS2, AFF1-AS1, AGAP2-AS1, AGBL1-AS1, AGBL4-AS1, AGBL5-AS1, AGXT2-AS1, AK2-AS1, AK5-AS1,
AKAIN1-AS1, AKAP13-AS1, ALDH1A2-AS1, ALDH1A3-AS1, ALDH1L1-AS1, ALDH1L1-AS2, ALDOC-AS1, ALG13-AS1, ALKBH3-AS1, ALPK2-AS1, AMN1-AS1, AMPD2-AS1, ANAPC4-AS1, ANK2-AS1, ANK2-AS2, ANKH-AS1, ANKRD17-AS1, ANKRD27-AS1, ANKRD33B-AS1, ANKRD34C-AS1, ANKRD44-AS1, ANKRD55-AS1, ANKRD6-AS1, ANKRD65-AS1, ANO1-AS1,
ANO3-AS1, ANXA10-AS1, ANXA2R-AS1, AOPEP-AS1, AP1G2-AS1, AP4B1-AS1, APBB2-AS1, APC2-AS1, APOA1-AS, APOBEC3B-AS1, AQP4-AS1, AQP5-AS1, ARAP1-AS1, ARAP1-AS2, ARAP2-AS1, ARB2A-AS1, ARB2A-AS2, ARF4-AS1, ARHGAP15-AS1, ARHGAP24-AS1, ARHGAP26-AS1, ARHGAP28-AS1, ARHGAP29-AS1, ARHGAP31-AS1, ARHGAP42-AS1,
ARHGAP44-AS1, ARHGAP5-AS1, ARHGEF17-AS1, ARHGEF18-AS1, ARHGEF2-AS1, ARHGEF2-AS2, ARHGEF25-AS1, ARHGEF26-AS1, ARHGEF28-AS1, ARHGEF28-AS2, ARHGEF28-AS3, ARHGEF3-AS1, ARHGEF35-AS1, ARHGEF4-AS1, ARHGEF7-AS1, ARHGEF7-AS2, ARID1B-AS1, ARMC2-AS1, ARMCX3-AS1, ARNT2-AS1, ARNT2-AS2, ARNT2-AS3, ARPP21-AS1, ARRDC1-AS1, ARRDC3-AS1,
ARSD-AS1, ASAH1-AS1, ASB15-AS1, ASB16-AS1, ASB6-AS1, ASH1L-AS1, ASIC2-AS1, ASIC2-AS2, ASIC2-AS3, ASIC4-AS1, ASMTL-AS1, ASTN2-AS1, ATF1-AS1, ATF7-AS1, ATG10-AS1, ATG12-AS1, ATG4C-AS1, ATOX1-AS1, ATP11A-AS1, ATP13A4-AS1, ATP13A5-AS1, ATP1A1-AS1, ATP1B3-AS1, ATP2A1-AS1, ATP2B1-AS1,
ATP2C2-AS1, ATP5IF1-AS1, ATP6V0E2-AS1, ATP6V1B1-AS1, ATP8B1-AS1, ATP9B-AS1, ATXN1-AS1, ATXN2-AS, ATXN7L3-AS1, AZIN1-AS2, B3GALT1-AS1, B3GALT5-AS1, B4GALT1-AS1, B4GALT4-AS1, BAALC-AS1, BAALC-AS2, BABAM2-AS1, BABAM2-AS2, BACE1-AS, BACH1-AS1, BAG5-AS1, BANK1-AS1, BASP1-AS1, BAZ1A-AS1, BAZ2B-AS1,
BBOX1-AS1, BCAN-AS1, BCAN-AS2, BCAR3-AS1, BCAS1-AS1, BCAS3-AS1, BCAT1-AS1, BCDIN3D-AS1, BCL10-AS1, BCL11B-AS1, BCL2L1-AS1, BCL6-AS1, BDKRB1-AS1, BDNF-AS, BEAN1-AS1, BEGAIN-AS1, BEND4-AS1, BET1-AS1, BFSP2-AS1, BHLHE22-AS1, BHLHE40-AS1, BICD1-AS1, BICRA-AS1, BICRA-AS2, BIRC6-AS1,
BIRC6-AS2, BLK-AS1, BMAL2-AS1, BMF-AS1, BMP2K-AS1, BMP7-AS1, BMP8B-AS1, BNC1-AS1, BNC2-AS1, BOK-AS1, BRPF3-AS1, BRSK1-AS1, BRWD1-AS1, BSG-AS1, BSN-AS1, BST1-AS1, BTBD3-AS1, BTBD9-AS1, BTG3-AS1, BZW1-AS1, C10orf67-AS1, C10orf71-AS1, C10orf95-AS1, C12orf42-AS1, C12orf75-AS1,
C16orf46-AS1, C1orf167-AS1, C1QTNF1-AS1, C1QTNF7-AS1, C1QTNF9-AS1, C1RL-AS1, C2-AS1, C2CD4D-AS1, C2CD5-AS1, C2orf74-AS1, C4A-AS1, C4B-AS1, C5orf34-AS1, C6orf47-AS1, C8orf34-AS1, CA3-AS1, CABYR-AS1, CACNA1B-AS1, CACNA1B-AS2, CACNA1C-AS3, CACNA1C-AS4, CACNA1G-AS1, CACNA2D1-AS1, CACNA2D3-AS1, CACNB1-AS1,
CACNB2-AS1, CACNB2-AS2, CACTIN-AS1, CADM1-AS1, CADM2-AS1, CADM2-AS2, CADM3-AS1, CALCRL-AS1, CALHM2-AS1, CALHM6-AS1, CALML3-AS1, CAMK2D-AS1, CAMK2G-AS1, CAMTA1-AS1, CAMTA1-AS2, CAMTA1-AS3, CAMTA2-AS1, CAPN1-AS1, CAPN15-AS1, CAPN9-AS1, CAPS2-AS1, CARD11-AS1, CARD8-AS1, CARNMT1-AS1, CARS1-AS1,
CASK-AS1, CASZ1-AS1, CATIP-AS1, CATIP-AS2, CAVIN2-AS1, CBLL1-AS1, CBR1-AS1, CBR3-AS1, CBX7-AS1, CCBE1-AS1, CCDC110-AS1, CCDC13-AS1, CCDC13-AS2, CCDC144NL-AS1, CCDC146-AS1, CCDC148-AS1, CCDC149-AS1, CCDC18-AS1, CCDC183-AS1, CCDC192-AS1, CCDC28A-AS1, CCDC33-AS1, CCDC39-AS1, CCDC54-AS1, CCDC86-AS1,
CCDC90B-AS1, CCL3-AS1, CCL5-AS1, CCM2L-AS1, CCN2-AS1, CCND2-AS1, CCNG2-AS1, CCNH-AS1, CCNI-AS1, CCNI-AS2, CCNT2-AS1, CCNY-AS1, CCSER1-AS1, CCT5-AS1, CD101-AS1, CD109-AS1, CD200R1L-AS1, CD27-AS1, CD300LD-AS1, CD38-AS1, CD44-AS1, CD63-AS1, CD81-AS1, CD82-AS1, CD84-AS1,
CDC42-AS1, CDC42BPB-AS1, CDC42EP3-AS1, CDH10-AS2, CDH12-AS1, CDH12-AS2, CDH12-AS3, CDH12-AS4, CDH12-AS5, CDH13-AS1, CDH13-AS2, CDH18-AS1, CDH18-AS2, CDH18-AS3, CDH2-AS1, CDH23-AS1, CDH3-AS1, CDH4-AS1, CDH4-AS2, CDH8-AS1, CDK20-AS1, CDK5R2-AS1, CDK6-AS1, CDKN1A-AS1, CDKN2A-AS1,
CDKN2B-AS1, CDS1-AS1, CDYL-AS1, CEACAM16-AS1, CEBPB-AS1, CELF2-AS1, CELF2-AS2, CELF2-AS3, CELF2-AS4, CELF6-AS1, CENATAC-AS1, CENPN-AS1, CEP135-AS1, CEP152-AS1, CEP250-AS1, CEP63-AS1, CERS2-AS1, CERS3-AS1, CERS6-AS1, CETN3-AS1, CFAP20-AS1, CFAP20DC-AS1, CFAP299-AS1, CFAP418-AS1, CFAP44-AS1,
CFAP61-AS1, CFAP65-AS1, CFAP97D1-AS1, CFLAR-AS1, CFTR-AS1, CFTR-AS2, CHD4-AS1, CHL1-AS1, CHL1-AS2, CHLSN-AS1, CHMP1B-AS1, CHMP3-AS1, CHN2-AS1, CHODL-AS2, CHRM1-AS1, CHRM3-AS1, CHRM3-AS2, CHSY3-AS1, CIRBP-AS1, CKMT2-AS1, CLASP1-AS1, CLCA4-AS1, CLCN7-AS1, CLDN10-AS1, CLDND1-AS1,
CLEC12A-AS1, CLIP1-AS1, CLK3-AS1, CLLU1-AS1, CLN8-AS1, CLNK-AS1, CLNK-AS2, CLNK-AS3, CLOCK-AS1, CLSPN-AS1, CLSTN2-AS1, CLVS1-AS1, CLYBL-AS1, CLYBL-AS2, CLYBL-AS3, CMKLR2-AS, CMTM2-AS1, CMYA5-AS1, CNDP1-AS1, CNGB3-AS1, CNIH3-AS1, CNIH3-AS2, CNOT10-AS1, CNPY2-AS1, CNTFR-AS1,
CNTN4-AS1, CNTN4-AS2, CNTNAP1-AS1, CNTNAP2-AS1, COA6-AS1, COCH-AS1, COL15A1-AS1, COL18A1-AS1, COL18A1-AS2, COL1A2-AS1, COL23A1-AS1, COL25A1-AS1, COL25A1-AS2, COL4A2-AS1, COL4A2-AS2, COL5A1-AS1, COMMD10-AS1, COMMD10-AS2, CORIN-AS1, CORO1A-AS1, COTL1-AS1, COXFA4L3-AS1, CPB2-AS1, CPEB1-AS1, CPLANE1-AS1,
CPLX1-AS1, CPNE8-AS1, CPVL-AS1, CPVL-AS2, CPXM2-AS1, CR1-AS1, CRACD-AS1, CRADD-AS1, CREB3L2-AS1, CRK-AS1, CRPPA-AS1, CRTC3-AS1, CRYGN-AS1, CSAD-AS1, CSGALNACT1-AS1, CSMD2-AS1, CSNK1G2-AS1, CSNK1G3-AS1, CSRP1-AS1, CSRP3-AS1, CTBP1-AS, CTDSP2-AS1, CTIF-AS1, CTNNA1-AS1, CTNNA2-AS1,
CTNNA3-AS1, CTNNBIP1-AS1, CTNND2-AS1, CTNS-AS1, CTXN2-AS1, CTXN3-AS1, CUEDC1-AS1, CUL9-AS1, CWC27-AS1, CXCL13-AS1, CXCL3-AS1, CXXC4-AS1, CXXC5-AS1, CYLD-AS1, CYLD-AS2, CYMP-AS1, CYP17A1-AS1, CYP1B1-AS1, CYP2U1-AS1, CYP3A4-AS1, CYP4A22-AS1, CYP51A1-AS1, CYRIB-AS1, CYYR1-AS1, DAAM2-AS1,
DAB1-AS1, DACT3-AS1, DAOA-AS1, DAPP1-AS1, DARS1-AS1, DBH-AS1, DBX2-AS1, DCAF12-AS1, DCHS1-AS1, DCHS2-AS1, DCST1-AS1, DCTN1-AS1, DCUN1D2-AS, DDC-AS1, DDIT4-AS1, DDIT4L-AS1, DDN-AS1, DDX11-AS1, DDX25-AS1, DDX39B-AS1, DDX59-AS1, DENND1A-AS1, DENND2B-AS1, DENND3-AS1, DENND5B-AS1,
DENND6A-AS1, DEPDC1-AS1, DEPDC1-AS2, DEPTOR-AS1, DGUOK-AS1, DHDDS-AS1, DHH-AS1, DHRS4-AS1, DHX9-AS1, DIAPH1-AS1, DIAPH1-AS2, DIAPH2-AS1, DIAPH3-AS1, DIAPH3-AS2, DICER1-AS1, DIO2-AS1, DIP2C-AS1, DIP2C-AS2, DIP2C-AS3, DIS3L-AS1, DKK2-AS1, DKK2-AS2, DLEU1-AS1, DLEU7-AS1, DLG1-AS1,
DLG2-AS1, DLG2-AS2, DLG3-AS1, DLG5-AS1, DLGAP1-AS1, DLGAP1-AS2, DLGAP1-AS3, DLGAP1-AS4, DLGAP1-AS5, DLGAP1-AS6, DLGAP2-AS1, DLGAP4-AS1, DLX1-AS1, DLX6-AS1, DM1-AS, DMD-AS3, DMP1-AS1, DMTF1-AS1, DNAAF3-AS1, DNAH17-AS1, DNAH5-AS1, DNAH5-AS2, DNAH8-AS1, DNAJB8-AS1, DNAJC18-AS1,
DNAJC21-AS1, DNAJC27-AS1, DNAJC6-AS1, DNAJC9-AS1, DNMBP-AS1, DNMT3L-AS1, DNPEP-AS1, DOCK1-AS1, DOCK4-AS1, DOCK6-AS1, DOCK8-AS1, DOCK8-AS2, DOCK9-AS1, DOT1L-AS1, DPH1-AS1, DPP10-AS1, DPP10-AS2, DPP10-AS3, DPP6-AS1, DPP9-AS1, DPYD-AS1, DPYD-AS2, DRAM1-AS1, DSCAM-AS1, DSEL-AS1,
DSG1-AS1, DSG2-AS1, DSP-AS1, DST-AS1, DTD1-AS1, DTHD1-AS1, DTNA-AS1, DTNB-AS1, DTNBP1-AS1, DUT-AS1, DYM-AS1, DYNLRB2-AS1, DYRK3-AS1, EAF1-AS1, EBF3-AS1, ECE1-AS1, ECI1-AS1, EDNRB-AS1, EDRF1-AS1, EEF1A1-AS1, EFCAB10-AS1, EFCAB14-AS1, EFCAB2-AS1, EFCAB6-AS1, EFHD2-AS1,
EFNA5-AS1, EGFLAM-AS1, EGFLAM-AS2, EGFLAM-AS3, EGFLAM-AS4, EGFLAM-AS5, EGFLAM-AS6, EGFLAM-AS7, EGFR-AS1, EGLN3-AS1, EGR3-AS1, EHBP1-AS1, EHD4-AS1, EHHADH-AS1, EHMT2-AS1, EIF1AX-AS1, EIF2AK3-AS1, ELAVL4-AS1, ELF3-AS1, ELFN1-AS1, ELFN2-AS1, ELMO1-AS1, ELN-AS1, ELOA-AS1, ELOVL2-AS1,
ELOVL6-AS1, ELP4-AS1, EMB-AS1, EMC1-AS1, EMC3-AS1, EMCN-AS1, EML2-AS1, EML4-AS1, EML6-AS1, ENAM-AS1, ENHO-AS1, ENO1-AS1, ENOX1-AS1, ENOX1-AS2, ENOX2-AS1, ENTPD1-AS1, ENTPD3-AS1, EP300-AS1, EPB41L1-AS1, EPB41L3-AS1, EPB41L4A-AS1, EPB41L4A-AS2, EPB41L4A-AS3, EPC1-AS1, EPC1-AS2,
EPCIP-AS1, EPHA1-AS1, EPHA2-AS1, EPHA5-AS1, EPHA5-AS2, EPN2-AS1, EPS15-AS1, ERAP1-AS1, ERC1-AS1, ERC2-AS1, ERCC6L2-AS1, ERCC8-AS1, EREG-AS1, ERICH3-AS1, ERICH6-AS1, ESAM-AS1, ETS1-AS1, ETS2-AS1, ETV5-AS1, ETV7-AS1, EVA1A-AS, EVL-AS1, EVX1-AS, EXOC1-AS1, EXOC1L-AS1,
EXOC3-AS1, EXOSC10-AS1, EXTL3-AS1, EYA2-AS1, EYA4-AS2, EZR-AS1, F10-AS1, F10-AS2, F11-AS1, F2R-AS1, FABP6-AS1, FAF1-AS1, FAM131B-AS1, FAM131B-AS2, FAM135A-AS1, FAM13A-AS1, FAM13B-AS1, FAM153A-AS1, FAM167A-AS1, FAM168A-AS1, FAM169A-AS1, FAM170B-AS1, FAM171A1-AS1, FAM171B-AS1, FAM181A-AS1,
FAM222A-AS1, FAM3D-AS1, FAM53B-AS1, FAM78B-AS1, FANK1-AS1, FAR2-AS1, FARP1-AS1, FARS2-AS1, FARSA-AS1, FAS-AS1, FBXL17-AS1, FBXL19-AS1, FBXL7-AS1, FBXL7-AS2, FBXO16-AS1, FBXO34-AS1, FBXW7-AS1, FCHO1-AS1, FCRL3-AS1, FER-AS1, FER-AS2, FER1L6-AS1, FER1L6-AS2, FEZF1-AS1, FGD5-AS1,
FGF10-AS1, FGF12-AS1, FGF12-AS2, FGF12-AS3, FGF13-AS1, FGF14-AS1, FGF14-AS2, FGFBP3-AS1, FGL1-AS1, FHAD1-AS1, FHDC1-AS1, FIBCD1-AS1, FILIP1-AS1, FIP1L1-AS1, FKBP14-AS1, FKBP8-AS1, FKTN-AS1, FLNB-AS1, FLNC-AS1, FLRT2-AS1, FLVCR2-AS1, FLYWCH1-AS1, FMNL1-AS1, FMO1-AS1, FMR1-AS1,
FNDC1-AS1, FOCAD-AS1, FOLR1-AS1, FOS-AS1, FOSL2-AS1, FOXC2-AS1, FOXD1-AS1, FOXD3-AS1, FOXF2-DT, FOXG1-AS1, FOXK2-AS1, FOXN3-AS1, FOXN3-AS2, FOXN3-AS3, FOXN3-AS4, FOXO6-AS1, FOXP1-AS1, FOXP4-AS1, FRAS1-AS1, FREM2-AS1, FRMD3-AS1, FRMD4A-AS1, FRMD4A-AS2, FRMD4A-AS3, FRMD6-AS1,
FRMD6-AS2, FRMPD3-AS1, FRMPD4-AS1, FRY-AS1, FSIP2-AS1, FSTL4-AS1, FSTL4-AS2, FSTL4-AS3, FSTL5-AS1, FTCD-AS1, FUT8-AS1, FXYD6-AS1, FZD10-AS1, G2E3-AS1, GABARAPL1-AS1, GABPB1-AS1, GABRA2-AS1, GABRA3-AS1, GABRA4-AS1, GABRA6-AS1, GABRG3-AS1, GABRG3-AS2, GAD1-AS1, GAK-AS1, GAL3ST2-AS1,
GALM-AS1, GALNT13-AS1, GALNT16-AS1, GALNT18-AS1, GALNT7-AS1, GALNT9-AS1, GALNTL6-AS1, GALNTL6-AS2, GALNTL6-AS3, GAPDH-AS1, GAS5-AS1, GAS6-AS1, GAS8-AS1, GASK1B-AS1, GATA2-AS1, GATA3-AS1, GATA6-AS1, GATA6-AS2, GATB-AS1, GBA3-AS1, GBX2-AS1, GCC2-AS1, GCLC-AS1, GCSAML-AS1, GDF5-AS1,
GDNF-AS1, GEMIN7-AS1, GET4-AS1, GFOD1-AS1, GJD3-AS1, GJD4-AS1, GK-AS1, GLIPR1-AS1, GLIS2-AS1, GLIS3-AS1, GLIS3-AS2, GLYATL1-AS1, GLYCTK-AS1, GNA14-AS1, GNAS-AS1, GNG12-AS1, GOLGA4-AS1, GOLGA6L9-OT1, GORAB-AS1, GP6-AS1, GPA33-AS1, GPAT4-AS1, GPC1-AS1, GPC3-AS1, GPC5-AS1,
GPC5-AS2, GPC6-AS1, GPC6-AS2, GPM6A-AS1, GPN2-AS1, GPR158-AS1, GPR50-AS1, GPR55-AS1, GPR84-AS1, GPRC5D-AS1, GPRIN3-AS1, GRAMD1A-AS1, GRAMD2B-AS1, GRAPL-AS1, GREB1L-AS1, GREM1-AS1, GRHL3-AS1, GRID1-AS1, GRID1-AS2, GRID2-AS1, GRIK1-AS1, GRIK1-AS2, GRIK1-AS3, GRK3-AS1, GRK4-AS1,
GRK5-AS1, GRM3-AS1, GRM5-AS1, GRM7-AS1, GRM7-AS2, GRM7-AS3, GRM8-AS1, GRPEL2-AS1, GRSF1-AS1, GRTP1-AS1, GSE1-AS1, GSN-AS1, GSTCD-AS1, GSTT1-AS1, GTF2A1-AS1, GTF2I-AS1, GTF3C2-AS1, GTF3C2-AS2, GUCY2C-AS1, GYG2-AS1, GZMH-AS1, GZMK-AS1, H1-10-AS1, H2BC6-AS1, H3Y2-AS1,
HAND2-AS1, HAS2-AS1, HCFC1-AS1, HCN4-AS1, HDAC11-AS1, HDAC2-AS2, HDAC3-AS1, HDAC4-AS1, HDAC4-AS2, HDAC4-AS3, HDAC9-AS1, HDHD5-AS1, HDLBP-AS1, HEATR3-AS1, HECTD2-AS1, HECW2-AS1, HELZ-AS1, HERC5-AS1, HERC6-AS1, HERPUD2-AS1, HEXA-AS1, HEXB-AS1, HEXIM2-AS1, HEXIM2-AS2, HEY2-AS1,
HFE-AS1, HHATL-AS1, HHIP-AS1, HID1-AS1, HIF1A-AS1, HIF1A-AS2, HIPK1-AS1, HLA-DQA1-AS1, HLA-DQB1-AS1, HLA-F-AS1, HLCS-AS1, HLF-AS1, HLTF-AS1, HLX-AS1, HM13-AS1, HMGA2-AS1, HMGA2-AS2, HMGN3-AS1, HMMR-AS1, HMX1-AS1, HNF1A-AS1, HNF4A-AS1, HNRNPK-AS1, HNRNPLL-AS1, HOMER3-AS1,
HOPX-AS1, HORMAD2-AS1, HOXA-AS2, HOXA-AS3, HOXA10-AS, HOXA11-AS, HOXB-AS1, HOXB-AS2, HOXB-AS3, HOXB-AS4, HOXC-AS1, HOXC-AS2, HOXC-AS3, HOXC13-AS, HOXD-AS2, HPGD-AS2, HPN-AS1, HPS1-AS1, HPSE-AS1, HRG-AS1, HS3ST1-AS1, HS6ST2-AS1, HSD11B1-AS1, HSD17B1-AS1, HSD17B2-AS1,
HSD17B3-AS1, HSDL2-AS1, HSH2D-AS1, HSPA12A-AS1, HSPA2-AS1, HSPA9-AS1, HSPB8-AS1, HTR2A-AS1, HTR3E-AS1, HTR5A-AS1, HTRA1-AS1, HTRA3-AS1, HTT-AS, HUNK-AS1, HYDIN-AS1, HYI-AS1, HYOU1-AS1, ICA1-AS1, ICAM4-AS1, ID2-AS1, IDH1-AS1, IDI2-AS1, IER2-AS1, IER3-AS1, IER5L-AS1,
IFITM3-AS1, IFNG-AS1, IFT70A-AS1, IFT74-AS1, IGBP1-AS1, IGBP1-AS2, IGF1R-AS2, IGF2-AS, IGF2BP2-AS1, IGFBP-AS1, IGFBP7-AS1, IGFL2-AS1, IGSF11-AS1, IGSF21-AS1, IGSF22-AS1, IKBKE-AS1, IL12A-AS1, IL12B-AS1, IL1R1-AS1, IL20RB-AS1, IL21-AS1, IL21R-AS1, IL2RA-AS1, IL2RB-AS1, IL3-AS1,
IL4-AS1, IL6-AS1, IL6R-AS1, IL7R-AS1, ILRUN-AS1, ILVBL-AS1, IMPA2-AS1, ING5-AS1, INHBA-AS1, INKA2-AS1, INO80-AS1, INO80D-AS1, INPP4B-AS1, INPP4B-AS2, INPP5B-AS1, INSYN1-AS1, INTS12-AS1, INTS6-AS1, INTS6L-AS1, INTS9-AS1, IPO9-AS1, IQCA1-AS1, IQCC-AS1, IQCF5-AS1, IQCH-AS1,
IQCJ-SCHIP1-AS1, IQCK-AS1, IQCM-AS1, IQGAP2-AS1, IQSEC3-AS1, IQSEC3-AS2, IQSEC3-AS3, IRAG1-AS1, IRS4-AS1, IRX1-AS1, IRX2-AS1, IRX3-AS1, IRX4-AS1, ISLR2-AS1, ISM1-AS1, ISOC1-AS1, ITCH-AS1, ITFG1-AS1, ITFG1-AS2, ITFG2-AS1, ITGA1-AS1, ITGA2-AS1, ITGA2-AS2, ITGA6-AS1, ITGA9-AS1,
ITGAE-AS1, ITGAL-AS1, ITGB2-AS1, ITGB5-AS1, ITGB8-AS1, ITIH4-AS1, ITPK1-AS1, ITPKB-AS1, ITPR2-AS2, ITPR3-AS1, ITPRIP-AS1, ITPRIPL2-AS1, JADE2-AS1, JAKMIP1-AS1, JAKMIP2-AS1, JAKMIP3-AS1, JARID2-AS1, JAZF1-AS1, JDP2-AS1, JMJD1C-AS1, JMJD1C-AS2, JRKL-AS1, KANK1-AS1, KANSL1-AS1, KANSL1L-AS1,
KAT6A-AS1, KAZN-AS1, KBTBD11-AS1, KCNA6-AS1, KCNAB1-AS1, KCNAB1-AS2, KCNB2-AS1, KCND3-AS1, KCNH7-AS1, KCNIP1-AS1, KCNIP1-AS2, KCNIP2-AS1, KCNIP4-AS1, KCNIP4-AS2, KCNIP4-AS3, KCNJ2-AS1, KCNJ5-AS1, KCNJ6-AS1, KCNJ8-AS1, KCNK10-AS1, KCNK15-AS1, KCNMA1-AS1, KCNMA1-AS2, KCNMA1-AS3, KCNMB2-AS1,
KCNN2-AS1, KCNQ1-AS1, KCNQ2-AS1, KCNQ5-AS1, KCTD14-AS2, KCTD21-AS1, KDM4A-AS1, KDR-AS1, KHDC1-AS1, KIAA1191-AS1, KIAA1614-AS1, KIAA1671-AS1, KIAA2012-AS1, KIF1C-AS1, KIF23-AS1, KIF25-AS1, KIF26B-AS1, KIF26B-AS2, KIF26B-AS3, KIF3A-AS1, KIF5C-AS1, KIF9-AS1, KIFAP3-AS1, KIRREL3-AS1, KIRREL3-AS2,
KIRREL3-AS3, KIRREL3-AS4, KIZ-AS1, KLC1-AS1, KLC2-AS1, KLC2-AS2, KLC4-AS1, KLF16-AS1, KLF3-AS1, KLF3-AS2, KLHL14-AS1, KLHL30-AS1, KLHL6-AS1, KLRK1-AS1, KMT2E-AS1, KRABD1-AS1, KRT10-AS1, KRT7-AS, KRT73-AS1, KRT83-AS1, KRT84-AS1, KRT86-AS1, KRT86-AS2, KRTAP5-AS1, KTN1-AS1,
KXD1-AS1, L1CAM-AS1, L3MBTL2-AS1, L3MBTL4-AS1, LACTB2-AS1, LAMA4-AS1, LAMA5-AS1, LAMC1-AS1, LAMP5-AS1, LAMTOR5-AS1, LANCL1-AS1, LARGE-AS1, LARGE1-AS1, LARGE1-AS2, LARS2-AS1, LATS2-AS1, LBX1-AS1, LBX2-AS1, LCMT1-AS1, LCMT1-AS2, LCT-AS1, LDB2-AS1, LDLR-AS1, LDLRAD4-AS1, LDLRAD4-AS2,
LDLRAD4-AS3, LEF1-AS1, LEMD1-AS1, LENG8-AS1, LGALS8-AS1, LGI2-AS1, LGR4-AS1, LHFPL3-AS1, LHX2-AS1, LHX4-AS1, LHX5-AS1, LHX8-AS1, LIF-AS1, LIF-AS2, LIFR-AS1, LIG1-AS1, LILRB1-AS1, LIM2-AS1, LIMCH1-AS1, LIMCH1-AS2, LIMD1-AS1, LIMS1-AS1, LIN28B-AS1, LINGO1-AS1, LINGO1-AS2,
LIPC-AS1, LIPE-AS1, LIPT2-AS1, LIX1-AS1, LIX1L-AS1, LMCD1-AS1, LMF1-AS1, LMLN-AS1, LMNTD2-AS1, LMO7-AS1, LMOD1-AS1, LMX1A-AS1, LMX1A-AS2, LNX1-AS1, LNX1-AS2, LOXL1-AS1, LOXL2-AS1, LPCAT1-AS1, LPGAT1-AS1, LPIN2-AS1, LPIN2-AS2, LPP-AS1, LPP-AS2, LRBA-AS1, LRP1-AS,
LRP11-AS1, LRP4-AS1, LRRC14B-AS1, LRRC2-AS1, LRRC32-AS1, LRRC37A2-AS1, LRRC3B-AS1, LRRC52-AS1, LRRC59-AS1, LRRC7-AS1, LRRK1-AS1, LRRN2-AS1, LRRTM4-AS1, LSAMP-AS1, LURAP1L-AS1, LY6G5C-AS1, LY6S-AS1, LY86-AS1, LYPLAL1-AS1, LYRM4-AS1, LYRM9-AS1, LZTS1-AS1, MACC1-AS1, MACROD2-AS1, MADCAM1-AS1,
MADD-AS1, MAFA-AS1, MAFG-AS1, MAGEA4-AS1, MAGEA8-AS1, MAGEB17-AS1, MAGI1-AS1, MAGI2-AS1, MAGI2-AS2, MAGI2-AS3, MAL-AS1, MAL2-AS1, MALRD1-AS1, MALT1-AS1, MAMDC2-AS1, MAML3-AS1, MAML3-AS2, MAN2A2-AS1, MAP1B-AS1, MAP2K6-AS1, MAP2K7-AS1, MAP3K1-AS1, MAP3K14-AS1, MAP3K20-AS1, MAP3K4-AS1,
MAP3K5-AS1, MAP3K5-AS2, MAP4K1-AS1, MAP6-AS1, MAP7-AS1, MAP9-AS1, MAPK10-AS1, MAPK8IP3-AS1, MAPKAPK5-AS1, MAPRE3-AS1, MAPT-AS1, MARCHF1-AS1, MARCHF10-AS1, MARCHF11-AS1, MARCHF4-AS1, MARCO-AS1, MAST3-AS1, MAST4-AS1, MATN1-AS1, MAX-AS1, MBNL1-AS1, MBP-AS1, MBP-AS2, MCC-AS1, MCC-AS2,
MCCC1-AS1, MCF2L-AS1, MCFD2-AS1, MCHR2-AS1, MCIDAS-AS1, MCM3AP-AS1, MCM8-AS1, MCPH1-AS1, MCTP1-AS1, MCTP1-AS2, MCTP1-AS3, MCUB-AS1, MDC1-AS1, MDN1-AS1, ME3-AS1, MECOM-AS1, MED4-AS1, MED8-AS1, MEF2C-AS1, MEF2C-AS2, MEIKIN-AS1, MEIS1-AS2, MEIS1-AS3, MELTF-AS1, MEPE-AS1,
MFAP3L-AS1, MFSD12-AS1, MGAT3-AS1, MGRN1-AS1, MIA2-AS1, MICA-AS1, MICAL2-AS1, MID1IP1-AS1, MIDEAS-AS1, MIER3-AS1, MIF-AS1, MIS18A-AS1, MKLN1-AS, MKNK1-AS1, MKX-AS1, MLIP-AS1, MME-AS1, MMEL1-AS1, MMP2-AS1, MMP20-AS1, MMP25-AS1, MMRN1-AS1, MNX1-AS1, MNX1-AS2, MOB1B-AS1,
MON2-AS1, MORC1-AS1, MORC2-AS1, MORF4L2-AS1, MPDU1-AS1, MPPED2-AS1, MPRIP-AS1, MRAP-AS1, MRFAP1-AS1, MRGPRF-AS1, MRGPRG-AS1, MRM3-AS1, MRPL1-AS1, MRPL20-AS1, MRPL23-AS1, MRPS9-AS1, MRPS9-AS2, MRTFA-AS1, MRTFA-AS2, MSANTD2-AS1, MSC-AS1, MSI2-AS1, MSRB3-AS1, MTHFD2L-AS1, MTMR9-AS1,
MTOR-AS1, MTREX-AS1, MTTP-AS1, MTUS2-AS1, MTUS2-AS2, MUC12-AS1, MUC5B-AS1, MX1-AS1, MYADM-AS1, MYADM-AS2, MYB-AS1, MYCBP2-AS1, MYCBP2-AS2, MYCL-AS1, MYG1-AS1, MYL12-AS1, MYL6B-AS1, MYLK-AS1, MYO16-AS1, MYO16-AS2, MYO18B-AS1, MYO1B-AS1, MYO1D-AS1, MYO3B-AS1, MYO7B-AS1,
MYO9A-AS1, MYOCD-AS1, MYOM3-AS1, MYOSLID-AS1, MYOZ2-AS1, MYOZ3-AS1, MYRF-AS1, MYT1L-AS1, MYT1L-AS2, MZF1-AS1, NAALADL2-AS1, NAALADL2-AS2, NAALADL2-AS3, NACC1-AS1, NADK2-AS1, NAF1-AS1, NAGPA-AS1, NAIP-AS1, NALCN-AS1, NAMPT-AS1, NAPA-AS1, NARF-AS1, NARF-AS2, NARS2-AS1, NAV2-AS1,
NAV2-AS2, NAV2-AS3, NAV2-AS4, NAV2-AS5, NAV3-AS1, NAXD-AS1, NCAM1-AS1, NCAM1-AS2, NCBP2-AS1, NCF4-AS1, NCK2-AS1, NCKAP5-AS1, NCKAP5-AS2, NCOA7-AS1, NCOR2-AS1, NDFIP2-AS1, NDNF-AS1, NDP-AS1, NDST1-AS1, NDST3-AS1, NDUFB2-AS1, NDUFS7-AS1, NDUFV2-AS1, NEBL-AS1, NECTIN1-AS1,
NECTIN3-AS1, NECTIN4-AS1, NEDD4L-AS1, NEIL1-AS1, NEIL3-AS1, NEK11-AS1, NELL1-AS1, NELL1-AS2, NEPRO-AS1, NEURL1-AS1, NEUROG2-AS1, NEXN-AS1, NFATC2IP-AS1, NFIA-AS1, NFIA-AS2, NFIB-AS1, NFIX-AS1, NFKB1-AS1, NFKB1-AS2, NFYC-AS1, NGF-AS1, NGFR-AS1, NHS-AS1, NHSL1-AS1, NIFK-AS1,
NINJ2-AS1, NIPAL2-AS1, NKD1-AS1, NKX2-1-AS1, NKX2-2-AS1, NLGN1-AS1, NLGN4Y-AS1, NMBR-AS1, NMU-AS1, NNT-AS1, NOL4L-AS1, NOP14-AS1, NOP53-AS1, NPAS2-AS1, NPHP3-AS1, NPNT-AS1, NPPA-AS1, NPSR1-AS1, NPY2R-AS1, NQO1-AS1, NQO2-AS1, NR2F1-AS1, NR2F2-AS1, NR3C2-AS1, NREP-AS1,
NRG2-AS1, NRG3-AS1, NRGN-AS1, NRP2-AS1, NRSN2-AS1, NRXN2-AS1, NRXN3-AS1, NRXN3-AS2, NRXN3-AS3, NSG2-AS1, NSUN7-AS1, NTM-AS1, NTM-AS2, NTM-AS3, NTM-AS4, NTRK3-AS1, NTSR1-AS1, NUCB1-AS1, NUMA1-AS1, NUP153-AS1, NUP214-AS1, NUTM2A-AS1, NUTM2B-AS1, NXN-AS1, NXT1-AS1,
OBI1-AS1, OBSCN-AS1, OBSCN-AS2, OCIAD1-AS1, ODF2-AS1, OGFR-AS1, OIP5-AS1, OOEP-AS1, OPA1-AS1, OR2A1-AS1, OR2W1-AS1, OS9-AS1, OSBPL10-AS1, OSGEPL1-AS1, OSTM1-AS1, OSTN-AS1, OTP-AS1, OTUD6B-AS1, OTX2-AS1, OVCH1-AS1, OVOL1-AS1, OXCT1-AS1, OXCT1-AS2, OXR1-AS1, P3H2-AS1,
P4HA2-AS1, P4HA3-AS1, P4HB-AS1, PABPC1L2B-AS1, PABPC4-AS1, PABPC5-AS1, PACRG-AS1, PACRG-AS2, PACRG-AS3, PAK4-AS1, PAK6-AS1, PALB2-AS1, PALLD-AS1, PALM2AKAP2-AS1, PAM-AS1, PAN3-AS1, PANK1-AS1, PANK2-AS1, PAPLN-AS1, PAPLN-AS2, PAPPA-AS1, PAPPA-AS2, PAPSS1-AS1, PAQR9-AS1, PARD6G-AS1,
PARM1-AS1, PARP11-AS1, PARP8-AS1, PAX6-AS1, PAX8-AS1, PAXBP1-AS1, PAXIP1-AS2, PBX1-AS1, PBX4-AS1, PCBP1-AS1, PCBP3-AS1, PCCA-AS1, PCDH7-AS1, PCDH9-AS1, PCDH9-AS2, PCDH9-AS3, PCDH9-AS4, PCDHA-AS1, PCDHA-AS2, PCDHB-AS1, PCDHB1-AS1, PCED1B-AS1, PCF11-AS1, PCGF3-AS1, PCGF3-AS2,
PCNA-AS1, PCOLCE-AS1, PCSK6-AS1, PCYT1B-AS1, PDC-AS1, PDCD4-AS1, PDE11A-AS1, PDE2A-AS1, PDE2A-AS2, PDE3A-AS1, PDE4B-AS1, PDE4D-AS1, PDE4D-AS2, PDE6B-AS1, PDE6B-AS2, PDE7B-AS1, PDE9A-AS1, PDILT-AS1, PDK2-AS1, PDK4-AS1, PDLIM7-AS1, PDYN-AS1, PDZD2-AS1, PDZD2-AS2, PDZRN3-AS1,
PDZRN4-AS1, PEA15-AS1, PEBP4-AS1, PEF1-AS1, PEG3-AS1, PELO-AS1, PENK-AS1, PES1-AS1, PEX5L-AS1, PEX5L-AS2, PFKFB3-AS1, PFN2-AS1, PGCKA1-AS1, PGM5-AS1, PGM5P3-AS1, PGM5P4-AS1, PGR-AS1, PHACTR2-AS1, PHACTR3-AS1, PHC2-AS1, PHKA1-AS1, PHKA2-AS1, PHLDA1-AS1, PHOX2B-AS1, PIEZO1-AS1,
PIGO-AS1, PIK3CD-AS1, PIK3CD-AS2, PINK1-AS, PITPNA-AS1, PITPNM2-AS1, PITRM1-AS1, PITX1-AS1, PIWIL4-AS1, PKD1-AS1, PKD1L1-AS1, PKIA-AS1, PKN2-AS1, PKNOX2-AS1, PKP4-AS1, PLA2G4C-AS1, PLA2G4E-AS1, PLAC1-AS1, PLBD1-AS1, PLBD1-AS2, PLCB2-AS1, PLCE1-AS1, PLCE1-AS2, PLCG1-AS1, PLCH1-AS1,
PLCH1-AS2, PLCL2-AS1, PLCXD2-AS1, PLCXD3-AS1, PLD5-AS1, PLEKHM2-AS1, PLIN3-AS1, PLPPR5-AS1, PLS1-AS1, PLS3-AS1, PLSCR5-AS1, PLXDC2-AS1, PLXNA4-AS1, PLXNA4-AS2, PLXNB3-AS1, PLXNC1-AS1, PM20D1-AS1, PMM2-AS1, PNISR-AS1, PNN-AS1, POC1B-AS1, POLA1-AS1, POLH-AS1, POLK-AS1, POLR2F-AS1,
POMGNT2-AS1, POPDC1-AS1, POT1-AS1, POTEF-AS1, POTEH-AS1, POU2F3-AS1, POU6F2-AS1, POU6F2-AS2, PPARGC1A-AS1, PPARGC1A-AS2, PPEF1-AS1, PPEF2-AS1, PPFIA2-AS1, PPFIA2-AS2, PPIC-AS1, PPM1F-AS1, PPP1R12A-AS1, PPP1R12A-AS2, PPP1R14B-AS1, PPP1R15B-AS1, PPP1R26-AS1, PPP1R35-AS1, PPP1R3B-AS1, PPP1R9A-AS1, PPP2R1A-AS1,
PPP2R2B-AS2, PPP3CB-AS1, PPP3R1-AS1, PPP4R1-AS1, PPP5C-AS1, PRAME-AS, PRC1-AS1, PRDM4-AS1, PRDM6-AS1, PRDM8-AS1, PRDM9-AS1, PRDM9-AS2, PRDX6-AS1, PREP-AS1, PRICKLE1-AS1, PRICKLE2-AS1, PRICKLE2-AS2, PRICKLE2-AS3, PRKAA1-AS1, PRKAB1-AS1, PRKAG2-AS1, PRKAG2-AS2, PRKAR1B-AS1, PRKAR1B-AS2, PRKAR2A-AS1,
PRKAR2B-AS1, PRKCA-AS1, PRKCE-AS1, PRKCE-AS2, PRKCH-AS1, PRKCH-AS2, PRKCQ-AS1, PRKCZ-AS1, PRKG1-AS1, PRKG2-AS1, PRKG2-AS2, PRKX-AS1, PRMT5-AS1, PROSER2-AS1, PROX1-AS1, PRPF31-AS1, PRR11-AS1, PRR29-AS1, PRR7-AS1, PRRT3-AS1, PRRX2-AS1, PRSS23-AS1, PSD2-AS1, PSD3-AS1, PSG11-AS1,
PSG8-AS1, PSMA3-AS1, PSMB8-AS1, PSMD3-AS1, PSMD6-AS1, PSMD6-AS2, PSMG3-AS1, PSPC1-AS2, PTCHD1-AS, PTENP1-AS, PTGER3-AS1, PTOV1-AS1, PTOV1-AS2, PTPRB-AS1, PTPRC-AS1, PTPRD-AS1, PTPRE-AS1, PTPRG-AS1, PTPRJ-AS1, PTPRK-AS1, PTPRN2-AS1, PTPRN2-AS2, PTPRN2-AS3, PTPRS-AS1, PTPRT-AS1,
PUS1-AS1, PXN-AS1, PYCARD-AS1, PYCR1-AS1, PYDC2-AS1, PYGO2-AS1, QTMAN-AS1, R3HDML-AS1, RAB11B-AS1, RAB12-AS1, RAB27B-AS1, RAB33B-AS1, RAB35-AS1, RAB37-AS1, RAB3C-AS1, RAB4A-AS1, RAB5C-AS1, RAB6C-AS1, RABGAP1L-AS1, RAD21-AS1, RAD51-AS1, RAD51B-AS1, RAET1E-AS1, RAI1-AS1, RALGPS2-AS1,
RALY-AS1, RAMP2-AS1, RAP1GAP2-AS1, RAP1GDS1-AS1, RAP2C-AS1, RAPGEF4-AS1, RARA-AS1, RARB-AS1, RASAL2-AS1, RASGRF2-AS1, RASGRF2-AS2, RASGRP3-AS1, RASSF1-AS1, RASSF8-AS1, RBBP8-AS1, RBM12B-AS1, RBM15-AS1, RBM19-AS1, RBM25-AS1, RBM26-AS1, RBM38-AS1, RBM46-AS1, RBM47-AS1, RBM47-AS2, RBM5-AS1,
RBMS3-AS1, RBMS3-AS2, RBMS3-AS3, RBPJ-AS1, RBPMS-AS1, RCC2-AS1, RCCD1-AS1, RDH10-AS1, REEP5-AS1, REPIN1-AS1, RERE-AS1, RERG-AS1, RETREG1-AS1, REV3L-AS1, RFC1-AS1, RFX2-AS1, RFX2-AS2, RFX4-AS1, RFX5-AS1, RGMB-AS1, RGS2-AS1, RGS3-AS1, RGS5-AS1, RHOBTB2-AS1, RHOQ-AS1,
RHOXF1-AS1, RHPN1-AS1, RIMBP2-AS1, RIPOR3-AS1, RMDN2-AS1, RMI2-AS1, RNASE11-AS1, RNASEH2B-AS1, RNF112-AS1, RNF130-AS1, RNF157-AS1, RNF185-AS1, RNF186-AS1, RNF207-AS1, RNF213-AS1, RNF217-AS1, RNF26-AS1, RNF32-AS1, ROPN1L-AS1, ROR1-AS1, RORA-AS1, RORA-AS2, RORA-AS3, RORA-AS4, RORB-AS1,
RPH3AL-AS1, RPH3AL-AS2, RPH3AL-AS3, RPL26L1-AS1, RPL30-AS1, RPS6KA2-AS1, RPS6KB2-AS1, RRAGAP1-AS1, RRM1-AS1, RTBDN-AS1, RTCA-AS1, RTN4RL1-AS1, RTN4RL1-AS2, RUFY1-AS1, RUNDC3A-AS1, RUNX1-AS1, RUNX1-AS2, RUNX2-AS1, RUNX3-AS1, RUSC1-AS1, RUVBL1-AS1, RXFP1-AS1, RXYLT1-AS1, RYR3-AS1, SACK1A-AS1,
SACK1A-AS2, SACK1C-AS1, SACS-AS1, SALL1-AS1, SAMD12-AS1, SAMD4A-AS1, SAMSN1-AS1, SAP30BP-AS1, SAP30L-AS1, SAPCD1-AS1, SATB1-AS1, SATB2-AS1, SBF2-AS1, SBNO1-AS1, SCAMP1-AS1, SCAND3-AS1, SCEL-AS1, SCFD2-AS1, SCFD2-AS2, SCG3-AS1, SCG5-AS1, SCN1A-AS1, SCOC-AS1, SCP2D1-AS1, SCRG1-AS1,
SCTR-AS1, SCUBE1-AS1, SCUBE1-AS2, SCUBE3-AS1, SDAD1-AS1, SDCBP2-AS1, SDK1-AS1, SDK2-AS1, SEC23A-AS1, SEC24B-AS1, SEC62-AS1, SELENOO-AS1, SEMA3B-AS1, SEMA3F-AS1, SEMA5A-AS1, SEMA5A-AS2, SEMA5A-AS3, SEMA5A-AS4, SEMA6A-AS1, SEMA6A-AS2, SEPTIN11-AS1, SEPTIN4-AS1, SERINC5-AS1, SERPINB9-AS1, SERTAD2-AS1,
SERTAD3-AS1, SERTAD4-AS1, SETD4-AS1, SEZ6L-AS1, SFSWAP-AS1, SFTPD-AS1, SGMS1-AS1, SGO1-AS1, SGSM2-AS1, SGSM3-AS1, SH3BP5-AS1, SH3D19-AS1, SH3GL1-AS1, SH3PXD2A-AS1, SH3RF1-AS1, SH3RF3-AS1, SHANK2-AS1, SHANK2-AS3, SHROOM3-AS1, SHROOM3-AS2, SIAH2-AS1, SIDT1-AS1, SIGLEC10-AS1, SIGLEC10-AS2, SIL1-AS1,
SIM1-AS1, SIPA1L1-AS1, SIRPG-AS1, SIRT1-AS, SIX3-AS1, SKAP1-AS1, SKAP1-AS2, SKOR1-AS1, SLC10A7-AS1, SLC12A5-AS1, SLC12A7-AS1, SLC12A9-AS1, SLC14A2-AS1, SLC16A1-AS1, SLC16A12-AS1, SLC18A2-AS1, SLC1A2-AS1, SLC1A2-AS2, SLC1A3-AS1, SLC24A3-AS1, SLC24A3-AS2, SLC25A21-AS1, SLC25A21-AS2, SLC25A25-AS1, SLC25A29-AS1,
SLC25A30-AS1, SLC25A34-AS1, SLC25A48-AS1, SLC25A48-AS2, SLC25A5-AS1, SLC26A4-AS1, SLC26A5-AS1, SLC26A9-AS1, SLC28A2-AS1, SLC28A3-AS1, SLC2A9-AS1, SLC2A9-AS2, SLC2A9-AS3, SLC30A4-AS1, SLC35F3-AS1, SLC35F4-AS1, SLC38A2-AS1, SLC38A4-AS1, SLC39A12-AS1, SLC39A13-AS1, SLC44A3-AS1, SLC45A4-AS1, SLC45A4-AS2, SLC46A2-AS1, SLC49A3-AS1,
SLC4A4-AS1, SLC4A4-AS2, SLC4A8-AS1, SLC5A4-AS1, SLC60A1-AS1, SLC67A1-AS, SLC6A1-AS1, SLC6A12-AS1, SLC6A17-AS1, SLC71A1-AS1, SLC7A10-AS1, SLC7A11-AS1, SLC7A11-AS2, SLC7A14-AS1, SLC7A5-AS1, SLC8A1-AS1, SLC9A3-AS1, SLC9A3-AS2, SLC9A3R1-AS1, SLC9A9-AS1, SLC9A9-AS2, SLCO4A1-AS1, SLCO4A1-AS2, SLCO5A1-AS1, SLFNL1-AS1,
SLIT1-AS1, SLIT2-AS1, SLIT3-AS1, SLIT3-AS2, SLURP2-AS1, SMAD1-AS1, SMAD1-AS2, SMAD3-AS1, SMAD5-AS1, SMARCA2-AS1, SMARCA5-AS1, SMARCAL1-AS1, SMG6-AS1, SMG7-AS1, SMIM10L2B-AS1, SMIM15-AS1, SMIM2-AS1, SMIM20-AS1, SMIM29-AS1, SMIM41-AS1, SMN1-AS1, SMN2-AS1, SMR3A-AS1, SMUG1-AS1, SMYD3-AS1,
SNAI3-AS1, SNAP25-AS1, SNAP47-AS1, SNCA-AS1, SNCAIP-AS1, SNCAIP-AS2, SNCAIP-AS3, SNCAIP-AS4, SNED1-AS1, SNRK-AS1, SNTB1-AS1, SNTB1-AS2, SNTG2-AS1, SNX10-AS1, SNX2-AS1, SNX29-AS1, SNX29-AS2, SNX29-AS3, SNX9-AS1, SOCS2-AS1, SORBS2-AS1, SORBS2-AS2, SORCS3-AS1, SORD-AS1, SORD-AS2,
SORL1-AS1, SOWAHB-AS1, SOX1-AS1, SOX21-AS1, SOX5-AS1, SOX7-AS1, SOX9-AS1, SP2-AS1, SPACA6-AS1, SPAG5-AS1, SPARCL1-AS1, SPART-AS1, SPATA13-AS1, SPATA17-AS1, SPATA3-AS1, SPATA8-AS1, SPCS3-AS1, SPDYE1-AS1, SPEN-AS1, SPIN4-AS1, SPINT1-AS1, SPNS2-AS1, SPOCK1-AS1, SPOCK3-AS1, SPON1-AS1,
SPON2-AS1, SPRY4-AS1, SPTBN1-AS1, SPTBN1-AS2, SRCAP-AS1, SRD5A3-AS1, SREBF2-AS1, SRGAP2-AS1, SRGAP3-AS1, SRGAP3-AS2, SRGAP3-AS3, SRGAP3-AS4, SRI-AS1, SRP54-AS1, SRPK2-AS1, SRRM2-AS1, SRRM4-AS1, SSBP2-AS1, SSBP3-AS1, SSBP3-AS2, SSH2-AS1, SSPN-AS1, SSTR5-AS1, SSU72-AS1, ST18-AS1,
ST18-AS2, ST18-AS3, ST20-AS1, ST3GAL3-AS1, ST3GAL5-AS1, ST3GAL6-AS1, ST7-AS1, ST7-AS2, ST8SIA6-AS1, STAB2-AS1, STAG2-AS1, STAM-AS2, STARD13-AS, STARD4-AS1, STARD7-AS1, STAT4-AS1, STAU2-AS1, STEAP1B-AS1, STEAP2-AS1, STEAP3-AS1, STIM1-AS1, STIM2-AS1, STK24-AS1, STK32A-AS1, STK32B-AS1,
STPG2-AS1, STPG3-AS1, STT3A-AS1, STX18-AS1, STXBP5-AS1, SUCLA2-AS1, SUGCT-AS1, SV2C-AS1, SV2C-AS2, SVIL-AS1, SYBU-AS1, SYMPK-AS1, SYN3-AS1, SYNE1-AS1, SYNE1-AS2, SYNE3-AS1, SYNGAP1-AS1, SYNM-AS1, SYNM-AS2, SYNPO2-AS1, SYNPO2L-AS1, SYNPR-AS1, SYP-AS1, SYT1-AS1, SYT13-AS1,
SYT15-AS1, SYT2-AS1, SYT9-AS1, SZT2-AS1, TAB2-AS1, TAB3-AS1, TAB3-AS2, TAC4-AS1, TACR1-AS1, TACR3-AS1, TAF1A-AS1, TAFA5-AS1, TAGAP-AS1, TAMALIN-AS1, TANGO2-AS1, TANK-AS1, TAPT1-AS1, TAT-AS1, TAX1BP1-AS1, TBC1D1-AS1, TBC1D22A-AS1, TBC1D26-AS1, TBC1D8-AS1, TBC1D9-AS1, TBC1D9-AS2,
TBL1XR1-AS1, TBX18-AS1, TBX2-AS1, TBX3-AS1, TBX5-AS1, TCEAL3-AS1, TCERG1L-AS1, TCF4-AS1, TCF4-AS2, TDH-AS1, TDRD6-AS1, TDRKH-AS1, TEAD1-AS1, TEAD2-AS1, TEC-AS1, TEDC2-AS1, TENM2-AS1, TENM2-AS2, TENM2-AS3, TENM2-AS4, TENM3-AS1, TENM3-AS3, TENM4-AS1, TENT2-AS1, TEPSIN-AS1,
TERT-AS1, TESC-AS1, TET2-AS1, TEX12-AS1, TEX26-AS1, TEX26-AS2, TEX36-AS1, TFAP2A-AS1, TFAP2A-AS2, TFAP2E-AS1, TFEB-AS1, TGFB2-AS1, TGFB3-AS1, TGFBRAP1-AS1, THAP6-AS1, THAP7-AS1, THAP9-AS1, THBS1-AS1, THBS2-AS1, THBS3-AS1, THBS4-AS1, THOC3-AS1, THOC7-AS1, THRB-AS1, THRB-AS2,
THSD4-AS1, THSD4-AS2, THUMPD3-AS1, THY1-AS1, TIAM1-AS1, TICAM2-AS1, TIFAB-AS1, TINAG-AS1, TIPARP-AS1, TIRAP-AS1, TLR8-AS1, TM4SF1-AS1, TM4SF18-AS1, TM4SF19-AS1, TM7SF3-AS1, TMA16-AS1, TMC3-AS1, TMC5-AS1, TMCC2-AS1, TMCO1-AS1, TMEM108-AS1, TMEM131L-AS1, TMEM132D-AS1, TMEM132D-AS2, TMEM139-AS1,
TMEM147-AS1, TMEM150C-AS1, TMEM154-AS1, TMEM154-AS2, TMEM184B-AS1, TMEM202-AS1, TMEM212-AS1, TMEM220-AS1, TMEM246-AS1, TMEM254-AS1, TMEM26-AS1, TMEM44-AS1, TMEM44-AS2, TMEM51-AS1, TMEM51-AS2, TMEM72-AS1, TMEM92-AS1, TMEM9B-AS1, TMLHE-AS1, TMOD1-AS1, TMPO-AS1, TMPRSS6-AS1, TMSB15B-AS1, TMX4-AS1, TNFAIP8-AS1,
TNFRSF10A-AS1, TNFRSF10B-AS1, TNFRSF14-AS1, TNK2-AS1, TNRC18-AS1, TNS1-AS1, TNS2-AS1, TOB1-AS1, TOM1L2-AS1, TONSL-AS1, TP73-AS2, TP73-AS3, TPBGL-AS1, TPM1-AS, TPPP-AS1, TPRG1-AS1, TPRG1-AS2, TPT1-AS1, TPTE2-AS1, TRABD-AS1, TRABD2B-AS1, TRAF3IP2-AS1, TRAM1L1-AS1, TRAM2-AS1, TRAPPC12-AS1,
TRD-AS1, TRDN-AS1, TRG-AS1, TRHDE-AS1, TRIM11-AS1, TRIM2-AS1, TRIM31-AS1, TRIM41-AS1, TRIM52-AS1, TRIM67-AS1, TRIM7-AS1, TRIM7-AS2, TRIO-AS1, TRIP10-AS1, TRIQK-AS1, TRMT2B-AS1, TRMT44-AS1, TROAP-AS1, TRPC3-AS1, TRPC7-AS1, TRPC7-AS2, TRPM1-AS1, TRPM2-AS, TRPS1-AS1, TSBP1-AS1,
TSC22D1-AS1, TSHR-AS1, TSHZ2-AS1, TSHZ3-AS1, TSKU-AS1, TSPAN11-AS1, TSPAN14-AS1, TSPAN16-AS1, TSPAN18-AS1, TSPAN5-AS1, TSPEAR-AS1, TSPOAP1-AS1, TTBK2-AS1, TTC21B-AS1, TTC23-AS1, TTC23L-AS1, TTC28-AS1, TTC29-AS1, TTC3-AS1, TTC36-AS1, TTC39A-AS1, TTC39C-AS1, TTC7B-AS1, TTC7B-AS2, TTC7B-AS3,
TTLL1-AS1, TTLL10-AS1, TTN-AS1, TUB-AS1, TUBA1B-AS1, TUBA1C-AS1, TXNDC11-AS1, TXNDC12-AS1, TXNDC15-AS1, TXNRD1-AS1, U2SURP-AS1, UBAC2-AS1, UBB-AS1, UBE2D3-AS1, UBE2E1-AS1, UBE2I-AS1, UBE2Q1-AS1, UBE2R2-AS1, UBE2V2-AS1, UBOX5-AS1, UBQLN1-AS1, UBXN7-AS1, UCA1-AS1, UCKL1-AS1, UFD1-AS1,
UFL1-AS1, UGDH-AS1, UGT2B11-AS1, UGT2B28-AS1, UGT2B7-AS1, UGT2B7-AS2, UGT8-AS1, UHRF2-AS1, UMODL1-AS1, UNC5B-AS1, UNC5C-AS1, UNKL-AS1, UPK1A-AS1, UQCRB-AS1, USH2A-AS1, USH2A-AS2, USP12-AS1, USP2-AS1, USP3-AS1, USP30-AS1, USP6NL-AS1, USP7-AS1, UST-AS1, UST-AS2, UXT-AS1,
VAC14-AS1, VAC14-AS2, VAMP1-AS1, VASH1-AS1, VAV3-AS1, VCAN-AS1, VDAC1-AS1, VIM-AS1, VIPR1-AS1, VLDLR-AS1, VPS13A-AS1, VPS45-AS1, VPS53-AS1, VPS9D1-AS1, VSIG10L-AS1, VWA5B1-AS1, VWA8-AS1, WAC-AS1, WARS1-AS1, WARS2-AS1, WASF3-AS1, WASHC5-AS1, WDFY3-AS1, WDFY3-AS2, WDR1-AS1,
WDR7-AS1, WDR81-AS1, WDR86-AS1, WEE2-AS1, WFS1-AS1, WIPF1-AS1, WNT5A-AS1, WRN-AS1, WT1-AS, WWC2-AS1, WWC2-AS2, WWC3-AS1, WWOX-AS1, WWOX-AS2, WWP1-AS1, WWTR1-AS1, XIAP-AS1, XIRP2-AS1, XKR4-AS1, XPC-AS1, XXYLT1-AS1, XXYLT1-AS2, YEATS2-AS1, YWHAH-AS1, ZBED3-AS1,
ZBED5-AS1, ZBTB11-AS1, ZBTB20-AS1, ZBTB20-AS2, ZBTB20-AS3, ZBTB20-AS4, ZBTB20-AS5, ZBTB46-AS1, ZBTB46-AS2, ZBTB47-AS1, ZBTB7C-AS1, ZBTB7C-AS2, ZCCHC10-AS1, ZEB1-AS1, ZEB2-AS1, ZFAT-AS1, ZFHX2-AS1, ZFHX3-AS1, ZFHX3-AS2, ZFHX3-AS3, ZFHX4-AS1, ZFP14-AS1, ZFPM1-AS1, ZFPM2-AS1, ZFR-AS1,
ZFX-AS1, ZFY-AS1, ZFYVE28-AS1, ZHX2-AS1, ZIC4-AS1, ZIM2-AS1, ZKSCAN7-AS1, ZMIZ1-AS1, ZMYM4-AS1, ZMYND10-AS1, ZNF114-AS1, ZNF133-AS1, ZNF143-AS1, ZNF205-AS1, ZNF213-AS1, ZNF217-AS1, ZNF22-AS1, ZNF225-AS1, ZNF232-AS1, ZNF248-AS1, ZNF252P-AS1, ZNF276-AS1, ZNF277-AS1, ZNF295-AS1, ZNF30-AS1,
ZNF32-AS1, ZNF32-AS2, ZNF337-AS1, ZNF341-AS1, ZNF350-AS1, ZNF385D-AS1, ZNF385D-AS2, ZNF407-AS1, ZNF433-AS1, ZNF436-AS1, ZNF45-AS1, ZNF451-AS1, ZNF460-AS1, ZNF473-AS1, ZNF474-AS1, ZNF497-AS1, ZNF497-AS2, ZNF503-AS1, ZNF503-AS2, ZNF516-AS1, ZNF519-AS1, ZNF528-AS1, ZNF529-AS1, ZNF536-AS1, ZNF555-AS1,
ZNF561-AS1, ZNF566-AS1, ZNF571-AS1, ZNF606-AS1, ZNF608-AS1, ZNF630-AS1, ZNF649-AS1, ZNF652-AS1, ZNF667-AS1, ZNF674-AS1, ZNF687-AS1, ZNF710-AS1, ZNF775-AS1, ZNF790-AS1, ZNF793-AS1, ZNF888-AS1, ZNRF3-AS1, ZRANB2-AS1, ZSCAN16-AS1, ZSCAN2-AS1, ZSCAN5A-AS1, ZSWIM4-AS1, ZSWIM8-AS1
